AT1G19000 binding targets (part 2 of 2)
Arabidopsis thaliana, Plant Cistrome DAP-seq (O'Malley et al. 2016)

Family: MYBrelated
Product: Homeodomain-like superfamily protein
GEO sample: GSM1925502
Assay: DAP-seq on PCR-amplified, unmethylated leaf genomic DNA
Peaks: 17131
Target rule: peak summit from 1,000 bp upstream to 200 bp downstream of the gene start

Genes with a peak near their start, continued:
AT4G13220, AT4G13230, AT4G13263, AT4G13440, AT4G13495, AT4G13575, AT4G13600, AT4G13790, AT4G13970, AT4G13990, AT4G14160, AT4G14165, AT4G14170, AT4G14200, AT4G14225, AT4G14260, AT4G14270, AT4G14272, AT4G14305, AT4G14380, AT4G14490, AT4G14500, AT4G14520, AT4G14530, AT4G14720,
AT4G14730, AT4G14780, AT4G14820, AT4G14840, AT4G14930, AT4G14990, AT4G15020, AT4G15050, AT4G15240, AT4G15430, AT4G15545, AT4G15630, AT4G15660, AT4G15830, AT4G15970, AT4G15980, AT4G16008, AT4G16024, AT4G16220, AT4G16270, AT4G16330, AT4G16355, AT4G16410, AT4G16430, AT4G16444,
AT4G16563, AT4G16630, AT4G16670, AT4G16790, AT4G16840, AT4G17180, AT4G17240, AT4G17245, AT4G17250, AT4G17350, AT4G17390, AT4G17453, AT4G17470, AT4G17486, AT4G17740, AT4G17760, AT4G17830, AT4G17850, AT4G17940, AT4G18150, AT4G18300, AT4G18425, AT4G18440, AT4G18490, AT4G18500,
AT4G18740, AT4G18820, AT4G18900, AT4G18920, AT4G18950, AT4G18970, AT4G18975, AT4G19060, AT4G19070, AT4G19095, AT4G19180, AT4G19190, AT4G19200, AT4G19460, AT4G19500, AT4G19580, AT4G19590, AT4G19760, AT4G19800, AT4G19820, AT4G19860, AT4G19880, AT4G19940, AT4G20006, AT4G20150,
AT4G20160, AT4G20210, AT4G20220, AT4G20230, AT4G20450, AT4G20820, AT4G20920, AT4G21140, AT4G21192, AT4G21445, AT4G21920, AT4G22214, AT4G22217, AT4G22285, AT4G22350, AT4G22380, AT4G22510, AT4G22520, AT4G22635, AT4G22750, AT4G22753, AT4G22758, AT4G22820, AT4G22840, AT4G22850,
AT4G23000, AT4G23090, AT4G23460, AT4G23470, AT4G23510, AT4G23530, AT4G23580, AT4G23590, AT4G23610, AT4G23720, AT4G23860, AT4G23960, AT4G24050, AT4G24060, AT4G24204, AT4G24330, AT4G24340, AT4G24380, AT4G24420, AT4G24430, AT4G24600, AT4G24810, AT4G24860, AT4G24880, AT4G24974,
AT4G25030, AT4G25090, AT4G25170, AT4G25180, AT4G25210, AT4G25410, AT4G25433, AT4G25580, AT4G25690, AT4G25692, AT4G25885, AT4G25940, AT4G26288, AT4G26365, AT4G26370, AT4G26410, AT4G26483, AT4G26485, AT4G26540, AT4G26555, AT4G26820, AT4G26920, AT4G27130, AT4G27220, AT4G27290,
AT4G27340, AT4G27380, AT4G27450, AT4G27610, AT4G27720, AT4G27740, AT4G27980, AT4G28025, AT4G28080, AT4G28180, AT4G28181, AT4G28230, AT4G28290, AT4G28397, AT4G28430, AT4G28703, AT4G28740, AT4G28770, AT4G28775, AT4G28780, AT4G28915, AT4G28940, AT4G28990, AT4G29030, AT4G29120,
AT4G29410, AT4G29415, AT4G29420, AT4G29548, AT4G29550, AT4G29654, AT4G29735, AT4G29790, AT4G30000, AT4G30010, AT4G30020, AT4G30040, AT4G30050, AT4G30060, AT4G30400, AT4G30470, AT4G30490, AT4G30500, AT4G30640, AT4G30680, AT4G30690, AT4G30800, AT4G30825, AT4G30910, AT4G30940,
AT4G31040, AT4G31050, AT4G31060, AT4G31070, AT4G31075, AT4G31080, AT4G31100, AT4G31110, AT4G31115, AT4G31130, AT4G31136, AT4G31180, AT4G31260, AT4G31265, AT4G31310, AT4G31330, AT4G31355, AT4G31398, AT4G31460, AT4G31510, AT4G31520, AT4G31620, AT4G31875, AT4G31960, AT4G32060,
AT4G32080, AT4G32190, AT4G32250, AT4G32265, AT4G32270, AT4G32378, AT4G32470, AT4G32480, AT4G32530, AT4G32765, AT4G33100, AT4G33110, AT4G33120, AT4G33280, AT4G33290, AT4G33380, AT4G33480, AT4G33625, AT4G33660, AT4G33666, AT4G33700, AT4G33710, AT4G33740, AT4G33760, AT4G33840,
AT4G33890, AT4G33930, AT4G33940, AT4G33945, AT4G34035, AT4G34360, AT4G34555, AT4G34560, AT4G34810, AT4G34910, AT4G35130, AT4G35270, AT4G35410, AT4G35670, AT4G35725, AT4G35730, AT4G35750, AT4G35985, AT4G35987, AT4G36000, AT4G36120, AT4G36130, AT4G36140, AT4G36150, AT4G36230,
AT4G36245, AT4G36268, AT4G36370, AT4G36390, AT4G36470, AT4G36510, AT4G36515, AT4G36590, AT4G36790, AT4G36840, AT4G36850, AT4G36860, AT4G36925, AT4G36970, AT4G36980, AT4G37180, AT4G37190, AT4G37220, AT4G37250, AT4G37432, AT4G37440, AT4G37510, AT4G37710, AT4G37860, AT4G37920,
AT4G38060, AT4G38070, AT4G38150, AT4G38200, AT4G38260, AT4G38370, AT4G38401, AT4G38405, AT4G38410, AT4G38490, AT4G38640, AT4G38650, AT4G38670, AT4G38690, AT4G38700, AT4G38825, AT4G38840, AT4G38870, AT4G38900, AT4G38932, AT4G38940, AT4G39040, AT4G39470, AT4G39530, AT4G39580,
AT4G39600, AT4G39610, AT4G39672, AT4G39675, AT4G39753, AT4G39860, AT4G39986, AT4G40011, AT4G40065, AT4G40070, AT5G01140, AT5G01542, AT5G01610, AT5G01849, AT5G02000, AT5G02021, AT5G02070, AT5G02090, AT5G02140, AT5G02160, AT5G02240, AT5G02280, AT5G02385, AT5G02650, AT5G02940,
AT5G03100, AT5G03180, AT5G03310, AT5G03495, AT5G03560, AT5G03660, AT5G03775, AT5G03820, AT5G03830, AT5G03980, AT5G03990, AT5G04000, AT5G04010, AT5G04070, AT5G04250, AT5G04460, AT5G04480, AT5G04680, AT5G04780, AT5G04810, AT5G04860, AT5G05190, AT5G05200, AT5G05210, AT5G05280,
AT5G05282, AT5G05360, AT5G05420, AT5G05435, AT5G05510, AT5G05820, AT5G05965, AT5G06050, AT5G06280, AT5G06370, AT5G06380, AT5G06440, AT5G06490, AT5G06560, AT5G06610, AT5G06670, AT5G06700, AT5G06730, AT5G06740, AT5G06770, AT5G06790, AT5G06865, AT5G06930, AT5G06980, AT5G07330,
AT5G07430, AT5G07571, AT5G07650, AT5G07670, AT5G07770, AT5G07790, AT5G07842, AT5G07850, AT5G07870, AT5G08075, AT5G08200, AT5G08220, AT5G08400, AT5G08440, AT5G08520, AT5G08580, AT5G09300, AT5G09445, AT5G09655, AT5G09710, AT5G09711, AT5G10060, AT5G10110, AT5G10120, AT5G10150,
AT5G10235, AT5G10350, AT5G10390, AT5G10420, AT5G10460, AT5G10530, AT5G10540, AT5G10560, AT5G10570, AT5G10690, AT5G10700, AT5G10710, AT5G10950, AT5G11020, AT5G11480, AT5G11570, AT5G11580, AT5G11710, AT5G11880, AT5G11900, AT5G11980, AT5G12060, AT5G12110, AT5G12880, AT5G12900,
AT5G12920, AT5G12960, AT5G13200, AT5G13210, AT5G13225, AT5G13230, AT5G13825, AT5G13917, AT5G13970, AT5G13980, AT5G14080, AT5G14105, AT5G14110, AT5G14120, AT5G14330, AT5G14370, AT5G14470, AT5G14480, AT5G14510, AT5G14540, AT5G14580, AT5G14710, AT5G14900, AT5G14910, AT5G14940,
AT5G14980, AT5G15175, AT5G15280, AT5G15500, AT5G15510, AT5G15740, AT5G16100, AT5G16110, AT5G16140, AT5G16235, AT5G16375, AT5G16410, AT5G16420, AT5G16500, AT5G16640, AT5G16650, AT5G16890, AT5G16900, AT5G16960, AT5G16990, AT5G17090, AT5G17250, AT5G17500, AT5G17540, AT5G17630,
AT5G17650, AT5G17850, AT5G17960, AT5G18180, AT5G18260, AT5G18360, AT5G18600, AT5G18610, AT5G18630, AT5G18650, AT5G18740, AT5G18900, AT5G18940, AT5G19050, AT5G19120, AT5G19130, AT5G19151, AT5G19190, AT5G19270, AT5G19300, AT5G19315, AT5G19340, AT5G19473, AT5G19570, AT5G19700,
AT5G19950, AT5G19970, AT5G20030, AT5G20160, AT5G20180, AT5G20225, AT5G20580, AT5G20790, AT5G20810, AT5G20860, AT5G20950, AT5G21030, AT5G21222, AT5G21940, AT5G22040, AT5G22120, AT5G22280, AT5G22400, AT5G22440, AT5G22520, AT5G22670, AT5G22720, AT5G22730, AT5G22760, AT5G22920,
AT5G22960, AT5G22990, AT5G23340, AT5G23405, AT5G23480, AT5G23700, AT5G23840, AT5G23850, AT5G23910, AT5G23950, AT5G23989, AT5G24205, AT5G24210, AT5G24260, AT5G24340, AT5G24370, AT5G24480, AT5G24490, AT5G24570, AT5G24610, AT5G24735, AT5G24890, AT5G25290, AT5G25310, AT5G25320,
AT5G25425, AT5G25580, AT5G25754, AT5G25790, AT5G25840, AT5G25850, AT5G26130, AT5G26146, AT5G26180, AT5G26250, AT5G26270, AT5G26300, AT5G26320, AT5G26620, AT5G26630, AT5G26673, AT5G26800, AT5G27220, AT5G27290, AT5G27300, AT5G27390, AT5G27400, AT5G27410, AT5G27440, AT5G27530,
AT5G27650, AT5G27770, AT5G27790, AT5G27800, AT5G27830, AT5G27850, AT5G27967, AT5G28050, AT5G28150, AT5G28491, AT5G28500, AT5G28642, AT5G28740, AT5G29560, AT5G31412, AT5G34780, AT5G34828, AT5G34882, AT5G35120, AT5G35170, AT5G35370, AT5G35375, AT5G35380, AT5G35405, AT5G35430,
AT5G35460, AT5G35475, AT5G35480, AT5G35560, AT5G35610, AT5G35690, AT5G35695, AT5G35810, AT5G35930, AT5G36210, AT5G36925, AT5G36930, AT5G37000, AT5G37200, AT5G37473, AT5G37474, AT5G37540, AT5G37560, AT5G37840, AT5G37960, AT5G37980, AT5G38090, AT5G38195, AT5G38344, AT5G38440,
AT5G38570, AT5G38790, AT5G38850, AT5G38905, AT5G38940, AT5G39080, AT5G39240, AT5G39430, AT5G39580, AT5G40100, AT5G40250, AT5G40460, AT5G40490, AT5G40520, AT5G40530, AT5G40570, AT5G40645, AT5G40690, AT5G40810, AT5G40900, AT5G40945, AT5G41100, AT5G41109, AT5G41320, AT5G41460,
AT5G41500, AT5G41550, AT5G41590, AT5G41630, AT5G41660, AT5G41720, AT5G41750, AT5G41761, AT5G41850, AT5G41960, AT5G42010, AT5G42200, AT5G42203, AT5G42370, AT5G42420, AT5G42440, AT5G42460, AT5G42470, AT5G42490, AT5G42530, AT5G42560, AT5G42610, AT5G42620, AT5G42670, AT5G42910,
AT5G43000, AT5G43066, AT5G43403, AT5G43410, AT5G43490, AT5G43520, AT5G43790, AT5G43830, AT5G44005, AT5G44020, AT5G44080, AT5G44170, AT5G44260, AT5G44300, AT5G44306, AT5G44310, AT5G44380, AT5G44410, AT5G44470, AT5G44520, AT5G44530, AT5G44565, AT5G44575, AT5G44660, AT5G44690,
AT5G44830, AT5G44840, AT5G44860, AT5G44940, AT5G44973, AT5G45220, AT5G45320, AT5G45520, AT5G45630, AT5G45660, AT5G45950, AT5G45973, AT5G45990, AT5G46010, AT5G46040, AT5G46170, AT5G46600, AT5G46680, AT5G46770, AT5G46780, AT5G46877, AT5G46930, AT5G47160, AT5G47310, AT5G47380,
AT5G47460, AT5G47590, AT5G47610, AT5G47690, AT5G47900, AT5G47928, AT5G48340, AT5G48590, AT5G48760, AT5G48775, AT5G48790, AT5G49120, AT5G49152, AT5G49320, AT5G49334, AT5G49440, AT5G49448, AT5G49525, AT5G49530, AT5G49580, AT5G49600, AT5G49680, AT5G49710, AT5G49840, AT5G49870,
AT5G49960, AT5G50000, AT5G50060, AT5G50110, AT5G50115, AT5G50130, AT5G50270, AT5G50290, AT5G50310, AT5G50340, AT5G50345, AT5G50360, AT5G50361, AT5G50460, AT5G50801, AT5G51030, AT5G51105, AT5G51170, AT5G51180, AT5G51250, AT5G51340, AT5G51360, AT5G51380, AT5G51390, AT5G51580,
AT5G51590, AT5G51680, AT5G51910, AT5G51970, AT5G52010, AT5G52090, AT5G52130, AT5G52150, AT5G52160, AT5G52355, AT5G52390, AT5G52700, AT5G52780, AT5G52880, AT5G52890, AT5G52901, AT5G52970, AT5G52980, AT5G52990, AT5G53230, AT5G53320, AT5G53330, AT5G53360, AT5G53380, AT5G53440,
AT5G53487, AT5G53540, AT5G53570, AT5G53592, AT5G53635, AT5G53640, AT5G53650, AT5G53670, AT5G53710, AT5G53720, AT5G53750, AT5G53810, AT5G53830, AT5G53840, AT5G53905, AT5G54030, AT5G54150, AT5G54220, AT5G54300, AT5G54520, AT5G54540, AT5G54569, AT5G54585, AT5G54620, AT5G54860,
AT5G54880, AT5G54890, AT5G55100, AT5G55132, AT5G55180, AT5G55565, AT5G55570, AT5G55580, AT5G55600, AT5G55640, AT5G55650, AT5G55660, AT5G55690, AT5G55790, AT5G55800, AT5G55830, AT5G55970, AT5G56040, AT5G56075, AT5G56100, AT5G56120, AT5G56325, AT5G56390, AT5G56400, AT5G56430,
AT5G56440, AT5G56480, AT5G56560, AT5G56690, AT5G56800, AT5G56820, AT5G56850, AT5G56865, AT5G56975, AT5G57400, AT5G57500, AT5G57650, AT5G57655, AT5G57770, AT5G57815, AT5G57885, AT5G57887, AT5G57970, AT5G58090, AT5G58100, AT5G58120, AT5G58330, AT5G58340, AT5G58375, AT5G58390,
AT5G58510, AT5G58520, AT5G58720, AT5G58750, AT5G58784, AT5G58787, AT5G58820, AT5G59100, AT5G59105, AT5G59130, AT5G59385, AT5G59410, AT5G59450, AT5G59600, AT5G59610, AT5G59613, AT5G59616, AT5G59700, AT5G59940, AT5G59960, AT5G60140, AT5G60142, AT5G60260, AT5G60270, AT5G60370,
AT5G60400, AT5G60680, AT5G60760, AT5G60800, AT5G60930, AT5G61100, AT5G61110, AT5G61228, AT5G61280, AT5G61290, AT5G61445, AT5G61540, AT5G61590, AT5G61620, AT5G61830, AT5G62060, AT5G62290, AT5G62340, AT5G62350, AT5G62440, AT5G62460, AT5G62570, AT5G62576, AT5G62650, AT5G62750,
AT5G62760, AT5G62770, AT5G62800, AT5G63000, AT5G63040, AT5G63070, AT5G63170, AT5G63195, AT5G63200, AT5G63220, AT5G63250, AT5G63260, AT5G63480, AT5G63490, AT5G63500, AT5G63520, AT5G63690, AT5G63740, AT5G63940, AT5G64110, AT5G64180, AT5G64250, AT5G64270, AT5G64380, AT5G64395,
AT5G64400, AT5G64460, AT5G64590, AT5G64730, AT5G64820, AT5G65015, AT5G65030, AT5G65120, AT5G65166, AT5G65205, AT5G65207, AT5G65250, AT5G65260, AT5G65305, AT5G65320, AT5G65360, AT5G65370, AT5G65480, AT5G65570, AT5G65620, AT5G65660, AT5G65740, AT5G65880, AT5G65900, AT5G65910,
AT5G66053, AT5G66370, AT5G66430, AT5G66500, AT5G66520, AT5G66530, AT5G66535, AT5G66590, AT5G66607, AT5G66710, AT5G66860, AT5G67050, AT5G67090, AT5G67385, AT5G67488, AT5G67510, AT5G67610, ATA20, ATB' ALPHA, ATB' BETA, ATCAD4, AtCaN2, ATCHR12, ATERDJ2A, ATG18G,
ATG2, ATG8E, ATG8F, ATG8H, ATGA2OX1, ATH1, ATHM3, ATI2, ATK1, AtkdsA1, ATKDSA2, ATKRS-1, ATL15, ATL4H, ATL9, ATM2, ATMAK3, ATMDAR2, ATMND1, ATPD, ATPK7, ATPMEPCRD, AtPOT1a, ATRER1C1, ATS2,
ATSAC1, ATSTE24, ATTPS6, ATU2AF35A, ATXRCC1, AUG7, AUR2, AVA-P2, AVP1, AXR4, AXS2, AZG1, B ALPHA, B73, BAM1, BAM4, BAM6, BASS2, BBC1, BBD1, BBX14, BBX15, BBX17, BBX18, BBX21,
BBX27, BBX28, BBX29, BBX32, BCA6, BCAT-1, BCAT-2, BCB, BCE2, BCP1, BEH1, BETA-TIP, BETAG4, BGAL10, BGAL4, BGAL7, BGAL8, BGAL9, BGLU12, BGLU16, BGLU17, BGLU19, BGLU2, BGLU22, BGLU25,
BGLU28, BGLU32, BGLU36, BGLU4, BGLU44, BGLU45, BGLU47, BGLU5, BGLU8, BHLH101, bHLH38, BIA1, BIP1, BIP2, BIP3, BKI1, BLH7, BMY3, BNQ3, BON1, BON3, BOP2, BPC5, BPG2, BPM4,
BPM6, BRC1, BRCA2B, BRCC36A, BRG3, BRS1, BRX-LIKE3, BSK7, BT2, BT4, BT5, BUB3.1, bZIP1, BZIP28, bZIP3, BZIP53, CA1, CAB1, CAB2, CAB3, CAD9, CAMBP25, CAO, CASP5, CAT1,
CAT2, CAT3, CAT5, CAX11, CB5-A, CB5-E, CBF1, CBF2, CBF4, CBL9, CCC1, CcdA, CCL, CCOAMT, CCR4, CCS, CDA1, CDC20.2, CDC27a, CDC6, CDG1, CDKB1;2, CDPK19, CDS5, CEG,
CEL5, CEN2, CFIM-25, CFM2, CGL1, CHI, CHL, CHLI2, CHLM, CHR11, CHR17, CHUP1, CHX15, CHX17, CHX21, CHX9, CIA2, cICDH, CID11, CID3, CID6, CID9, CINV2, CIP4, CIP8,
CIPK13, CIPK17, CIPK22, CIPK23, CIPK3, CIPK9, CJD1, CK1, CKB2, CKL13, ckl4, CKS, CKX2, CLA1, CLC-A, CLC-E, CLE10, CLE11, CLE2, CLE20, CLE26, CLE3, CLH1, CLO4, CLPP3,
CLPR1, CLS, CLV3, CM3, CML30, CML42, CNX2, COBL7, COP8, COPT5, COR27, COR47, COX6B, CP33, CP5, CPK14, CPK29, CPK31, CPK6, CPN60A, CPN60B, Cpn60beta4, CPR1, CPSF100, CPSRP54,
CPSUFE, CPUORF47, CRB, CRC, CRF7, CRK, CRK2, CRK28, CRK34, CRK42, CRL, CRLK1, CRLK2, CRR1, CRR22, CRT1b, CRU2, CRU3, CRY1, CRY2, CRY3, CS26, CSLA11, CSLA14, CSLB02,
CSLB03, CSLB04, CSLB06, CSLG1, CSLG3, CSP3, CSY1, CSY2, CSY3, CSY5, CUE1, CW14, CW9, cwINV4, CXE12, CXE13, CYCA3;4, CYCB1;3, CYCB3;1, CYCD3;2, CYCP4;1, CYCP4;3, CYCT1;3, CYP38, CYP5,
CYP702A1, CYP704B1, CYP705A18, CYP705A32, CYP706A1, CYP706A5, CYP706A7, CYP707A1, CYP707A2, CYP709B2, CYP71, CYP712A2, CYP718, CYP71B12, CYP71B16, CYP71B2, CYP71B20, CYP71B21, CYP71B3, CYP71B30P, CYP71B5, CYP724A1, CYP72A8, CYP77A6, CYP78A6,
CYP79A2, CYP79C1, CYP79F1, CYP81D11, CYP81F2, CYP81F4, CYP89A3, CYP89A6, CYP90D1, CYP94D2, CYP96A8, CYP96A9, CYSC1, CYTC6A, CZF1, DAD2, DAG1, DAR7, DCL4, DCP1, DDB1A, DECOY, DEG10, DEK1, DELTA-VPE,
DET1, DET3, DEX1, DFD, DGD1, DGK1, DGK7, DGR2, DHDPS2, DHNAT1, DHNAT2, DIN11, DIP2, DIS1, DIS2, DJ1C, DL1B, DL3, DLAH, DML1, DML2, DMT2, DNMT2, DOF2.4, DOF4.7,
DOGT1, DOT3, DPE1, DREB1A, DRT112, DSEL, DTX35, DVL21, DXR, DYL1, E1 ALPHA, EB1a, EBF2, EC1.5, ECHID, ECI1, ECIP1, ECR1, ECT4, ECT6, ECT9, EDA10, EDA12, EDA3, EDA36,
EDE1, EDS1, EFE, EFS, EGY3, EHD2, EID1, EIF2, EIF3G2, EIF4B2, ELC, ELF6, ELI3-1, ELI3-2, ELO1, ELP2, EMB1006, EMB1030, emb1138, emb1187, emb1211, emb1417, emb1441, EMB1674, emb1688,
emb1692, emb1796, EMB1865, emb1967, EMB2024, emb2184, EMB2219, emb2394, emb2410, EMB2453, EMB2654, EMB2730, emb2739, EMB2743, emb2746, EMB2775, EMB2785, EMB2795, EMB3011, EMB3105, EMB3108, EMB3111, EMB3113, EMB3114, EMB3120,
EMB3137, EMB93, EMP1, ENDO5, ENODL6, ENT1, EPR1, ERD14, ERD15, ERDL6, ERF1-3, ERF13, ERF15, ERF38, ERF4, ERF73, ESC, ESK1, ESL1, ETFBETA, ETO1, ETR1, EX1, EXL5, EXLA2,
EXLB1, EXO, EXO70A1, EXO70D2, EXO70E1, EXO70G2, EXO70H5, EXO84B, EXPA11, EXPA13, EXPA20, EXPA21, EXPA5, EXPA7, EXPB3, F2KP, F3H, F8H, FAB1B, FAB1C, FAD5, FAD8, FAP3, FAS2, FBA4,
FBA5, FBA6, FBA7, FBH3, FDM5, FER, Fes1B, Fes1C, FHY1, FIB2, FIB4, FK, FKBP12, FKBP13, FKD1, FLA10, FLA13, FLA6, FLD, FLN2, FLS5, FLU, FMO GS-OX1, FOLK, FPS1,
FRO1, FRO4, FRO5, FRO6, FSD1, FTRA2, FTSH11, FTSH12, FUR1, FUT10, FUT11, FUT13, G-TMT, G1, G18E, G18F, G2484-1, G6PD1, G6PD3, GA20OX1, GA20OX4, GA20OX5, GA3, GAI, GalAK,
GALK, GAMMA CA3, GAPA, GAPA-2, GAPCP-2, GASA2, GASA4, GAT1_2.1, GATA1, GATA10, GATA14, GATA20, GATA3, GATA5, GATA7, GATB, GATL3, GAUT11, GBF1, GBF2, GDC1, GDH1, GDH2, GDPD2, GDU1,
GDU5, GEX2, GF14 PHI, GH3.9, GH9B13, GH9B15, GH9B16, GH9B17, GH9B6, GHS1, GILP, GL2, GLB1, GLB3, GlcNAc1pUT1, GLL22, GLR2.4, GLR2.6, GLR3.4, GLT1, GLTP1, GLUR2, GLX2-1, GLY2, GLY3,
GLYI4, GMI1, GNL1, GolS10, GolS5, GONST2, GOS11, GOX2, GPAT1, GPAT6, GPP1, GPX1, GRF1, GRF11, GRF2, GRF6, GRIK1, GRP-3, GRXS13, GSA2, GSL05, GSL1, GSL8, GSR2, GSTF11,
GSTF5, GSTF7, GSTU13, GSTU14, GSTU18, GSTU28, GT-1, GT13, GulLO3, GulLO4, GUN1, GUS1, GUT15, GUT2, GXM3, HA4, HA8, HAB2, HAC1, HAK5, HAM2, HAM3, HAP6, HAT2, HB-2,
HB1, HB31, HB32, HB52, HB53, HBT, HCF136, HCF173, HCF243, HCS1, HDG11, HDG3, HDR, HDT4, HEMA3, HEMC, HEMD, HFR1, HHP2, HINT3, HIP1, HIPP21, HIPP22, HIPP27, HIR2,
HK2, HMG1, HMGB2, HMGB3, HMT3, Hop1, HOT5, HPR, HPT1, HPY2, HR4, HRS1, HSBP, HSC70-1, HSFA2, HSFA6A, HSFB4, HSP1, HSP17.6II, HSP70, HT1, HTA13, HTA6, HTA7, HTA8,
HTB9, HVA22C, HVA22E, HVA22G, HVA22J, HXK1, HY5, HYR1, I-2, IAA29, IAA30, IAR1, IBR10, IBR3, ICK1, ICL, ICU2, IDD1, IDD2, IDH-VI, IDN2, IGPD, IMP4, IMPA-8, INO80,
INT1, INT4, INV-E, IPP1, IPP2, iqd2, IQD22, IQD27, IQD28, IQD3, IRE, IREG2, IRT2, IRX3, ISA3, IVD, IWS2, J11, J8, JAL31, KAPP, KASI, KAT5, KCS16, KCS19,
KCS9, KELP, KICP-02, KINESIN-12B, KING1, KNAT1, KNU, KRP2, KT1, KU70, KUF1, KUP3, LACS1, LACS3, LACS4, LACS6, LAP1, LAP5, LARP6c, LBD27, LBD41, LBD5, LBD7, LCR20, LCR21,
LCR22, LCR23, LCR24, LCR30, LCR31, LCR35, LCR37, LCR38, LCR44, LCR56, LCR73, LCR75, LDA, LDL2, LDL3, LEA, LEC1, LecRK-I.9, LEP, LETM2, LFY, LGT8, LHCA1, LHCA2, LHCA4,
Lhca6, LHCB2.1, LHCB2.2, LHCB3, LHCB4.1, LHCB4.2, LHCB4.3, LHCB5, LHCB6, LHT2, LigB, LIN2, LINC2, LOG1, LOG7, LOI1, LOJ, LON2, LON3, LOS1, LOX2, LOX3, LpxA, LpxC3, LpxD2,
LQY1, LRS1, LSH3, LSH5, LSM1A, LSM8, LSU1, LSU3, LTL1, LTO1, LTP2, LTP5, LTP6, LUP5, LYC, LYK3, LYK5, LysoPL2, M10, MAB1, MAC3B, MAKR6, MAP2A, MAP65-1, MAP65-4,
MAP70-5, MAPKKK13, MAPKKK14, MAPKKK6, MBF1C, MCCB, MCM3, MCT2, MDA1, MDAR1, MDAR4, MEA, MEB1, MED19A, MED31, MEE12, MEE13, MEE14, MEE27, MEE34, MEE51, MEF21, MEF22, MEI1, MEKK3,
MEO, MES7, Mfl1, MGD1, MGL, MGT5, MHX, MIND, MIOX4, MIR156a, MIR156e, MIR156f, MIR159b, MIR163, MIR164b, MIR167a, MIR167d, MIR169d, MIR169h, MIR172b, MIR390a, MIR391, MIR393a, MIR396b, MIR397a,
MIR398b, MIR399c, MIR404, MIR413, MIR417, MIR447a, MIR774a, MIR823, MIR825, MIR833a, MIR848, MIR852, MIR859, MIR861, MIR865, MIR869, MIZ1, MKK9, MKS1, ML1, ML4, ML5, MLH1, MLO14, MLP31,
MLP329, MLS, MO1, MOL1, MORF3, MPK14, MPK16, MPK17, MPK19, MPK20, MPK4, MPL1, MPPBETA, MRD1, MRL7-L, MRU1, MSH4, MSH7, MSL3, MSL9, MSRA5, MSRB8, MT1A, MT1B, MT3,
MTHFR1, mtHsc70-1, mtLPD1, MUB1, MUTE, MYB102, MYB104, MYB116, MYB14, MYB20, MYB21, MYB24, MYB27, MYB30, MYB3R-3, MYB43, MYB48, MYB53, MYB64, MYB73, MYB76, MYB78, MYB83, MYB87, MYB93,
MYBL2, NAC006, NAC023, NAC044, NAC046, NAC048, NAC052, NAC053, NAC063, NAC069, NAC088, NAC089, NAC1, NAC100, NAC102, NAC6, NACA2, NADK1, NADK3, NADP-ME1, NAI1, NAI2, NAM, NAMT1, NAP,
NAP12, NAP1;1, NAP5, NAS1, NAS3, NCED2, NDB1, NdhL, NdhT, NDL1, NDP1, NEK2, NF-YA8, NF-YB3, NF-YC1, NF-YC10, NF-YC13, NF-YC4, NF-YC7, NFD1, NFD2, NFS1, NFU1, NFXL2, NHL12,
NHO1, NiaP, NIC1, NIC2, NIMIN1, NINJA, NIP1;2, NOF1, NOV, NPQ6, NPQ7, NPU, NPX1, NRAMP3, NRP1, NRPA2, NRPB9B, NRT1.8, NRT2.7, NSH3, NSP1, NTF2B, NTMC2T6.2, NUDT11, NUDT17,
NUDT18, NUDT20, NUDT21, NUDT8, OASB, OCT2, OCT4, OEP16-3, OEP37, OFP3, OFP9, OHP2, OLI2, OPT9, ORG1, ORP3B, ORP3C, OS9, OSH1, OSM34, OTP51, OTP85, OVA6, OXP1, OXS3,
P5CS1, PAB1, PAB7, PAC1, PAD4, PAH2, PAL4, PAM68, PANK2, PAP1, PAP11, PAP16, PAP20, PAP3, PAP85, PAPS3, PAR2, PAT2, PBB1, PBC1, PBC2, PBD1, PBD2, PBP1, PCK2,
PCME, PCR1, PCR2, PDE135, pde191, PDE312, PDE334, PDE340, PDF1.4, PDF1A, PDF2.1, PDH-E1 ALPHA, PDIL1-5, PDIL2-3, PDIL5-3, PDK, PER4, PERK1, PERK10, PERK8, PETC, PETE1, PEX11D, PEX13, PEX3-1,
PFA-DSP3, PFK6, PFT1, PGIP2, PGL1, PGL5, PGLCT, PGLP2, PGSIP3, PHB1, PHB3, PHF1, PHIP1, PHOS34, PHT1;9, PHT4;1, PHYA, PHYLLO, PI4K GAMMA 4, PI4K GAMMA 7, PIA1, PID2, PIF3, PIF4, PIFI,
PIL5, PIL6, PIN6, PIP2A, PIP2B, PIRL3, PIRL4, PIRL5, PIS1, PKS1, PKS2, PKT3, PLA2-BETA, PLAT1, PLC2, PLC5, PLDALPHA1, PLDDELTA, PLDEPSILON, PLL5, PLPB, PLR1, PLSP1, PM-ANT, PMAT1,
PME2, PMEAMT, PMEI5, PMEPCRA, PMEPCRF, PMH1, PMP22, PMR6, PMT6, PNC2, PnsB3, PnsB4, PnsB5, PnsL1, PnsL4, POP4, PORA, PORB, PP2-A11, PP2-A12, PP2-A13, PP2-A2, PP2C74, PP5.2, PPa4,
PPCK1, PPCK2, PPD6, PPL1, PPOX, PPR2, PPT2, PR4, PRA1.F1, PRA1.F4, PRA7, PRF5, PrfB3, PRH75, PRIN2, PRK, PRK1, PRN, ProT3, PRP2, PRP40A, PRP40B, PRPL11, PRPL35, PRPS20,
PRSL1, PRX52, PSAD-1, PSAD-2, PSAE-1, PSAH-1, PSAH2, PSAK, PSAL, PSAN, PSB27, PSB28, PSB29, PSBO1, PSBQ-2, PSBQA, PSBR, PSBTN, PSBW, PSBX, PSBY, PSD, PSD2, PSF1, PSRP2,
PSRP3/1, PSRP4, PSRP5, PTAC13, PTAC16, PTAC6, PTAC9, PTR2, PTR5, PTR6, PUB14, PUB19, PUB22, PUB43, PUB49, PUB8, PUCHI, PUM15, PUM23, PUM24, PUP1, PUP2, PUP3, PUP4, PUP6,
PUT4, PUX2, PUX5, PXMT1, PYD1, PYK10, PYL10, PYL7, PYRD, QQS, QSOX1, QUA3, RAB7A, RAB8, RABA1d, RABA4a, RABA4C, RABA6a, RABG3E, RABH1d, RABH1e, RAC2, RAD23C, RAD5, RALF1,
RALFL11, RALFL12, RALFL15, RALFL20, RALFL30, RALFL32, RALFL4, RALFL9, RAN2, RANGAP2, RAP2.10, RAP2.6, RAT5, RAV2, RBCS1A, RBCS2B, RBCS3B, RbcX1, RBK2, RBL, RBL1, RBOHB, RBOHD, RBP1, RBP45B,
RCA, RCAR3, RD19, RD20, RD21A, RD28, RDM4, RDR2, RECQL2, REF4, REN1, REP, RFI2, RGL2, RGP4, RGP5, RGTA1, RHD4, RHON1, RHS18, RHS8, RIC2, RIC3, RID3, RIE1,
RIK, RIN3, RIP5, RKD1, RKD2, RL2, RL5, RLK902, RLM1, RLP27, RLP36, RLP38, RLP4, RLP9, RMA1, RMA3, ROC3, ROF1, ROL5, ROP2, ROPGEF1, ROPGEF11, ROT4, ROXY1, ROXY2,
RP1, RPA2, RPL12-A, RPL15, RPL21C, RPL24, RPL27, RPL4, RPP13, RPS15, RPS17, RPS19, RPS2, RPS5A, RR10, RR14, RR17, RR3, RRA3, RS27A, RSH2, RSH3, RSZ21, RTFL1, RTFL10,
RTFL21, RTL1, RTM1, RTNLB3, RTV1, RUG3, RUP1, RWA2, SAC52, SAG13, SAMC2, SAMTL, SAPX, SAR1, SARD1, SARK, SAUR15, SBP1, SBT1.3, SBTI1.1, SCAMP4, SCAR4, SCL13, SCL21, SCO1,
SCPL11, SCPL13, scpl2, scpl26, SCPL27, scpl29, scpl30, scpl33, scpl41, SCPL7, SCRL10, SCRL12, SCRL20, SCRL5, SCRL6, SCRL7, SCRM2, SD2-5, SDC, SDE5, SDG20, SDG29, SDG37, SDH2-2, SDHAF2,
SEC8, SEN1, SEOR1, SEP2, SERAT2;1, SERK4, SESA1, SESA5, SEX4, SGT1A, SHA, SHA1, SHH2, SHM4, SIC, SIG4, SIGF, SIM, SIP3, SIS, SIZ1, SK12, SK2, SKIP1, SKIP16,
SKIP2, SKIP3, SKIP5, SKP1, SKP2A, sks17, sks8, SLAH2, SLD5, SLK1, SLT1, SLY1, SMC6A, SmD3, SMP1, SMU2, SNAP33, SNC4, SNG1, SNL3, SNL4, SNOR105, SNOR37-2, SNOR95, SNRK2-8,
SNRK2.1, SNRK2.10, SNX1, SOS4, SOS5, SOUL-1, SPA2, SPC98, SPDS3, SPP1, SQE6, SQP1, SR1, SR34a, SRG3, SRO1, SS2, SSL2, SSP4b, STI, STIPL1, STP14, STP2, STP4, STP6,
STP9, STS, STY1, STY17, STY2, STY46, STY8, SUC1, SUC2, SUC9, SULA, SULTR2;1, SULTR3;5, SULTR4;1, SULTR4;2, SUO, SUS1, SUV2, SUVH2, SUVH3, SUVH7, SVR1, SWEET8, SWI1, SWI3B,
SWN, SYN3, SYP112, SYP122, SYP131, SYP23, SYP72, TAF11, TAFII15, TAPX, TAR1, TAT3, TBL12, TBL20, TBL27, TBL4, TBL5, TBL7, TBL8, TBP1, TCH4, TCL2, TCP17, TDT, TED4,
TES, TET10, TET15, TET8, TFIIS, TGA9, THA2, THFS, THM1, THY-1, TI1, TI2, Tic22-III, Tic22-IV, Tic32-IVa, TIF3B1, TIM17-1, TIM8, TIM9, TIP2;2, TKL, TLP-3, TLP1, TLP18.3, TLP8,
TLP9, TO1, TOM3, TON1B, TOP1ALPHA, TOPII, TPK4, TPR10, TPR12, TPR2, TPS04, TPS10, TPS13, TPS14, TPS2, TPS21, TPS7, TPS8, TPS9, TPX2, TRA2, TRB2, TRFL7, TRI, TRM10,
TRM18, TRM20, TRM3, TRM8, TRM82, TRX5, TRXF2, TRZ4, TSD2, TSM1, TTG1, TTN5, TUA5, TUB8, Tudor1, TZP, U4.2, U6-29, UBC35, UBC5, UBC6, UBL5, UBP1, UBP22, UBQ1,
UBQ10, UCC1, UCC2, UCH3, UGE1, UGE2, UGE3, UGT71B6, UGT73D1, UGT75B2, UGT76B1, UGT76E12, UGT84A1, UGT85A3, UKL3, ULP1D, ULT1, UMAMIT10, UMAMIT11, UMAMIT13, UMAMIT16-psi, UMAMIT19, UMAMIT23, UMAMIT38, UMAMIT40,
UMAMIT41, UMAMIT42, UMAMIT6, UMAMIT7, UNE1, UNE18, UPB1, UPF3, UPL5, UPS1, UTR1, UVH3, UVR8, UXS4, VAMP727, VEL1, VFB3, VHA-C3, VIIIA, VIIIB, VIM1, VIP1, VMA10, VND7, VOZ2,
VPS2.2, VPS25, VPS28-2, VPS9A, VSR1, WAKL1, WAKL5, WAKL7, WCRKC1, WIH1, WIH2, WIN1, WIN2, WNK10, WNK2, WNK7, WNK9, WOX12, WOX8, WRKY13, WRKY18, WRKY20, WRKY22, WRKY30, WRKY31,
WRKY32, WRKY35, WRKY39, WRKY42, WRKY46, WRKY50, WRKY51, WRKY6, WRKY61, WRKY62, WRKY65, WRKY66, WRKY75, WTF1, XDH2, XEG113, XERO1, XID, XIH, XK-1, XK-2, XND1, XPL1, XRN2, XRN3,
XRN4, XTH29, XTH3, XTH30, XTH31, XXT3, XXT4, XXT5, XYL1, YAB2, YAB3, YLS8, YUC2, YUC5, YUC6, YY1, ZAR1, ZAT7, ZCW7, ZF2, ZFP1, ZFP10, ZFP2, ZFP4, ZFWD1,
ZIF1, ZIP10, ZIP8, ZPR1, ZW18, ZWI, ZYP1a
